rizatriptan
Homo sapiens, DSigDB

Evidence: PubChem bioassay activity

Targets (5):
- HTR1E (5-hydroxytryptamine receptor 1E)
- HTR1A (5-hydroxytryptamine receptor 1A)
- HTR1F (5-hydroxytryptamine receptor 1F)
- HTR1D (5-hydroxytryptamine receptor 1D)
- HTR1B (5-hydroxytryptamine receptor 1B)
